Gene set: PMC6662592-fgene-10-00623.nxml--HER2 Enriched ERBB2
Species: Homo sapiens
Database: Enrichr library Rummagene kinases
Study: PMC6662592
Set type: gene sets mined from supplementary tables of open-access papers
Resource: https://rummagene.com/

Genes (29):
CDKN2A, BAMBI, BMP4, INHBB, PIK3CG, THBS1, TP53, INHBA, TGFB2, DCN, TNF, FAS, ID4, BMPR1B, SERPINB5, GADD45A, AKT1, RPS6KB2, RPS6KB1, ACVR1C, IFNG, SMAD9, LEFTY1, BMP2, IGF1,
BIRC3, PRKACB, BMP7, BCL2
